POLE3 (Homo sapiens): relations recorded in curated interaction databases

POLE3 interacts with ANXA6 (BioGRID) [PMID 22863883]; APEH (BioGRID) [PMID 35831314]; APP (BioGRID) [PMID 21832049]; ATAD2 (BioGRID) [PMID 26344197]; BAP1 (BioGRID) [PMID 35446349]; BAZ1A (BioGRID/HPRD) [PMID 10880450, 12434153, 14759371, 33961781, 35831314]; BRD4 (BioGRID) [PMID 32416067]; CHMP1A (BioGRID) [PMID 33961781]; CHRAC1 (IntAct/BioGRID/HPRD) [PMID 10880450, 21516116, 25416956, 26344197, 32296183, 33961781 and 1 more]; CPSF2 (BioGRID) [PMID 22939629]; DDX21 (BioGRID) [PMID 35831314]; DNAJC1 (BioGRID) [PMID 33961781]; DR1 (IntAct/BioGRID/HPRD) [PMID 16189514, 25416956, 31515488, 32296183, 35831314]; DRAP1 (IntAct/BioGRID/HPRD) [PMID 16189514, 25416956, 32296183, 33961781]; EGLN3 (BioGRID) [PMID 26972000]; ENO1 (BioGRID) [PMID 22658674]; ERI3 (BioGRID) [PMID 33961781]; FMO2 (BioGRID) [PMID 22242598]; GDAP2 (BioGRID) [PMID 33961781]; GNB1L (BioGRID) [PMID 33961781]; H2BC21 (BioGRID) [PMID 35271311]; H2BC3 (BioGRID) [PMID 27248496]; H4C1 (BioGRID) [PMID 30804502]; H4C11 (BioGRID) [PMID 30804502]; H4C12 (BioGRID) [PMID 30804502].
POLE3 interacts with H4C13 (BioGRID) [PMID 30804502]; H4C14 (BioGRID) [PMID 30804502]; H4C15 (BioGRID) [PMID 30804502]; H4C16 (BioGRID) [PMID 30804502]; H4C2 (BioGRID) [PMID 30804502]; H4C3 (BioGRID) [PMID 30804502]; H4C4 (BioGRID) [PMID 30804502]; H4C5 (BioGRID) [PMID 30804502]; H4C6 (BioGRID) [PMID 30804502]; H4C8 (BioGRID) [PMID 30804502]; H4C9 (BioGRID) [PMID 30804502]; HCFC1 (BioGRID) [PMID 35831314]; HDAC4 (BioGRID) [PMID 27684187]; HMGA1 (BioGRID) [PMID 35271311]; HNF4A (BIND) [PMID 14988562]; HSPH1 (BioGRID) [PMID 35831314]; KIF21B (IntAct/BioGRID) [PMID 26496610]; LIG1 (BioGRID) [PMID 35831314]; LRRC47 (BioGRID) [PMID 33961781]; MAP3K7 (BioGRID) [PMID 35831314]; MOV10 (BioGRID) [PMID 22658674]; MYH14 (BioGRID) [PMID 35831314]; NANS (BioGRID) [PMID 22863883]; NUCKS1 (BioGRID) [PMID 35271311]; NXF1 (BioGRID) [PMID 22658674].
POLE3 interacts with ORC1 (IntAct/BioGRID) [PMID 26496610]; PCNA (BioGRID) [PMID 35831314]; PHF20 (BioGRID) [PMID 26344197]; PNMA8A (BioGRID) [PMID 33961781]; POLA1 (BioGRID) [PMID 35831314]; POLA2 (BioGRID) [PMID 35831314]; POLD1 (BioGRID) [PMID 35831314]; POLD2 (BioGRID) [PMID 35831314]; POLD3 (BioGRID) [PMID 35831314]; POLE (IntAct/BioGRID) [PMID 10801849, 21705323, 22939629, 26344197, 27235625, 33961781 and 1 more]; POLE2 (IntAct/BioGRID/HPRD) [PMID 10801849, 21705323, 28514442, 33961781]; POLE4 (IntAct/BioGRID/HPRD) [PMID 10801849, 22939629, 26344197, 32296183, 33961781]; PPM1B (BioGRID) [PMID 33961781]; PPP2CB (BioGRID) [PMID 35831314]; PRIM1 (BioGRID) [PMID 35831314]; PRIM2 (BioGRID) [PMID 35831314]; PSMB7 (BioGRID) [PMID 35831314]; RAB5B (BioGRID) [PMID 33961781]; RAD17 (BioGRID) [PMID 14500819]; RAP1A (BioGRID) [PMID 33961781]; RECQL4 (BioGRID) [PMID 29229926]; RFC1 (BioGRID) [PMID 35831314]; RNF138 (BioGRID) [PMID 33961781]; RPA1 (BioGRID) [PMID 35831314]; SCCPDH (BioGRID) [PMID 33961781].
POLE3 interacts with SCYL2 (BioGRID) [PMID 35271311]; SMARCA1 (BioGRID) [PMID 26344197, 33961781, 35271311]; SMARCA5 (BioGRID) [PMID 10880450, 12434153, 14759371, 26344197, 33961781, 35271311 and 1 more]; SSRP1 (BioGRID) [PMID 35271311]; STK26 (BioGRID) [PMID 35831314]; TAF6 (BioGRID) [PMID 35831314]; TOP1 (BioGRID) [PMID 35831314]; TOP2A (BioGRID) [PMID 35831314]; TOP2B (BioGRID) [PMID 26344197]; TRIM67 (BioGRID) [PMID 36215168]; USO1 (BioGRID) [PMID 26344197]; WDR45B (BioGRID) [PMID 33961781]; WDR5 (BioGRID) [PMID 35831314]; XRCC5 (BioGRID) [PMID 21172662]; YEATS2 (BioGRID) [PMID 18838386]; YEATS4 (IntAct/BioGRID) [PMID 26496610]; ZRANB1 (BioGRID) [PMID 35944360].
POLE3 is affected by tetra-mu3-sulfido-tetrairon (IntAct) [PMID 12806123, 14681455, 33051204].
POLE3 is in a complex with BAZ1A (IntAct/CORUM) [PMID 10880450, 12434153, 14681455, 14759371]; CHRAC1 (IntAct/CORUM) [PMID 10880450, 12434153, 14681455, 14759371]; DR1 (CORUM) [PMID 18838386]; KAT14 (CORUM) [PMID 18838386]; KAT2A (CORUM) [PMID 18838386]; LIG1 (CORUM) [PMID 9563011]; MAP3K7 (CORUM) [PMID 18838386]; MBIP (CORUM) [PMID 18838386]; PCNA (CORUM) [PMID 9114436, 9563011, 11968016]; POLA1 (CORUM) [PMID 9114436, 9563011, 11968016]; POLA2 (CORUM) [PMID 9114436, 9563011, 11968016]; POLD1 (CORUM) [PMID 9114436, 9563011, 11968016]; POLD2 (CORUM) [PMID 9114436, 9563011, 11968016]; POLD3 (CORUM) [PMID 9114436, 9563011, 11968016]; POLD4 (CORUM) [PMID 9114436, 9563011, 11968016]; POLE (IntAct/CORUM) [PMID 9114436, 9563011, 11968016, 12806123, 14681455, 33051204]; POLE2 (IntAct/CORUM) [PMID 9114436, 9563011, 11968016, 12806123, 14681455, 33051204]; POLE4 (IntAct/CORUM) [PMID 9114436, 9563011, 11968016, 12806123, 14681455, 18838386 and 1 more]; PRIM1 (CORUM) [PMID 9114436, 9563011, 11968016]; PRIM2 (CORUM) [PMID 9114436, 9563011, 11968016]; RFC1 (CORUM) [PMID 9114436, 9563011, 11968016]; RPA1 (CORUM) [PMID 9114436, 11968016]; SGF29 (CORUM) [PMID 18838386]; SMARCA5 (IntAct/CORUM) [PMID 10880450, 12434153, 14681455, 14759371]; TADA2A (CORUM) [PMID 18838386].
POLE3 is in a complex with TADA3 (CORUM) [PMID 18838386]; TOP1 (CORUM) [PMID 9114436, 11968016]; TOP2A (CORUM) [PMID 9114436, 11968016]; UBAP2L (CORUM) [PMID 18838386]; WDR5 (CORUM) [PMID 18838386]; YEATS2 (CORUM) [PMID 18838386]; ZZZ3 (CORUM) [PMID 18838386].